# StemCell_Greco07_50genes_ESCs

Organism: Homo sapiens
Source: GeneSigDB
Tissue: Stem Cell
Study organism: Human
Source paper: PMID 17761754, Table11

Table 1. Top-ranked genes targeted by OCT4 in human ESCs. Data represent the 50 highest-ranked genes with known functions that were enriched with anti-OCT4. Chromatin was analyzed by chromatin immunoprecipitation-DNA selection and ligation; n=3.

Genes (47):
- SLC6A20 (solute carrier family 6 member 20)
- OR5D18 (olfactory receptor family 5 subfamily D member 18)
- SDCBP (syndecan binding protein)
- NANOS3 (nanos C2HC-type zinc finger 3)
- ANKRD22 (ankyrin repeat domain 22)
- RPL18A (ribosomal protein L18a)
- PTOV1 (PTOV1 extended AT-hook containing adaptor protein)
- CDK4 (cyclin dependent kinase 4)
- SLC2A10 (solute carrier family 2 member 10)
- RRM1 (ribonucleotide reductase catalytic subunit M1)
- H2AC21 (H2A clustered histone 21)
- GPSM3 (G protein signaling modulator 3)
- MYL5 (myosin light chain 5)
- SFRP4 (secreted frizzled related protein 4)
- DPM2 (dolichyl-phosphate mannosyltransferase subunit 2, regulatory)
- RP1L1 (RP1 like 1)
- AFG2A (AAA ATPase AFG2A)
- NFE2L3 (NFE2 like bZIP transcription factor 3)
- SLK (STE20 like kinase)
- OPA3 (outer mitochondrial membrane lipid metabolism regulator OPA3)
- SERPINC1 (serpin family C member 1)
- FXYD7 (FXYD domain containing ion transport regulator 7)
- DIAPH3 (diaphanous related formin 3)
- HMG20B (high mobility group 20B)
- H3C1 (H3 clustered histone 1)
- MSI1 (musashi RNA binding protein 1)
- RPN1 (ribophorin I)
- IGFBPL1 (insulin like growth factor binding protein like 1)
- IGFBP2 (insulin like growth factor binding protein 2)
- KLK15 (kallikrein related peptidase 15)
- TCERG1 (transcription elongation regulator 1)
- PRKAR1A (protein kinase cAMP-dependent type I regulatory subunit alpha)
- MYB (MYB proto-oncogene, transcription factor)
- UBR1 (ubiquitin protein ligase E3 component n-recognin 1)
- DDO (D-aspartate oxidase)
- KIRREL1 (kirre like nephrin family adhesion molecule 1)
- AGXT2 (alanine--glyoxylate aminotransferase 2)
- POU3F2 (POU class 3 homeobox 2)
- PODN (podocan)
- IL1RN (interleukin 1 receptor antagonist)
- KAT6B (lysine acetyltransferase 6B)
- BTG4 (BTG anti-proliferation factor 4)
- RPS27 (ribosomal protein S27)
- GIT1 (GIT ArfGAP 1)
- HSF2BP (heat shock transcription factor 2 binding protein)
- RAB8B (RAB8B, member RAS oncogene family)
- DNAH8 (dynein axonemal heavy chain 8)
